Organism: Drosophila melanogaster
Source: FlyEnrichr library GO Biological Process GeneRIF Predicted zscore
Set type: genes predicted for the term from their co-expression with genes already linked to it

Genes (116):
18w ab Asx B-H1 B-H2 bab2 bowl bs Ca-alpha1D cac Cad96Ca Cad99C Calx CBP ci Cirl crb Dab dac dally DCTN1-p150 Dlish dnr1 drl ds
ec ed Egfr en EndoA esn eyg Fas3 Fife fj flfl fng ft fw fz2 Gfat1 GILT1 Gli grh grn H15 hbs heph hh hppy
Hsp27 hth ihog Inx2 Inx3 Ir84a jhamt kkv knk lbl Lrt magu mid Mmp2 mth na NaCP60E Nep2 Nmdar1 noc nompC Nrg Nrx-IV numb oc
ogre pk PKD psq pyd qsm ras RhoGAP100F rn rols rtp salm sano sas sca sdk sdt Sema2b Ser shf shg sinu sli slo sn
Sp1 Srrm1 ss syd TfAP-2 tkv tnc Toll-7 trn tutl uif unc80 vari Vav vvl wg

Gene set: female sex determination (GO:0030237)
